Organism: Homo sapiens
Source: Enrichr library DSigDB
Set type: genes related to a drug: targets, kinase assay hits, perturbation signatures and literature links
Resource: http://tanlab.ucdenver.edu/DSigDB/DSigDBv1.0/

Genes (63):
INHBA, SOD2, ATP1A1, TNF, USP1, MAP2K2, CXCL8, ACE, INS, FOS, RAC1, PTGS2, EHMT2, TDP1, MAP2K1, IL11, RECQL, CD86, ITGB2, TAGLN, MMP9, CXCL12, MAPK3, STS, RXRA,
SLC6A3, TFF1, EGFR, CYP3A4, MAPT, PGR, AKT1, NRG1, P2RY1, IL5, AREG, PARP1, CREB1, RAP1A, JUN, AGT, KDR, MAPK14, ABCB4, PRKCD, SP1, NFKB1, ERBB4, PDGFRB, NCF1,
CASR, CYP1A2, MAPK1, RELA, CCN2, CNN1, PPARG, VEGFA, HGF, TP53, RB1, CSF2, PRKD1

Gene set: bisindolylmaleimide i CTD 00002749
